Compounds and their targets, Probes & Drugs
Organism: Homo sapiens

PD092140: CNR2 (cellular pActivity 7.48); CNR1 (cellular pActivity 7.42)
CB-52: CNR2 (cellular pActivity 7.52); CNR1 (cellular pActivity 6.68)
PD217402: CNR2 (cellular pActivity 7.57)
PD091202: CNR2 (cellular pActivity 7.59)
PD090439: CNR2 (cellular pActivity 7.7); CNR1 (cellular pActivity 7.51)
PD119959: CNR2 (cellular pActivity 7.76); CNR1 (cellular pActivity 7.22)
APP-BUTINACA: CNR2 (cellular pActivity 7.77); CNR1 (cellular pActivity 6.79)
WAY-657196: CNR2 (cellular pActivity 7.85)
CB-25: CNR2 (cellular pActivity 7.89); CNR1 (cellular pActivity 8.28)
PD090435: CNR2 (cellular pActivity 7.92); CNR1 (cellular pActivity 7.3)
PD089744: CNR2 (cellular pActivity 7.92); CNR1 (cellular pActivity 8.25)
PD017621: CNR2 (cellular pActivity 7.95); CNR1 (cellular pActivity 9.37)
LEI-101: CNR2 (cellular pActivity 8.0)
PD019735: CNR2 (cellular pActivity 8.0); CNR1 (cellular pActivity 7.64)
BZO-CHMOXIZID: CNR2 (cellular pActivity 8.01); CNR1 (cellular pActivity 7.21)
PD091190: CNR2 (cellular pActivity 8.04)
PD019111: CNR2 (cellular pActivity 8.05)
ZINC72105556: CNR2 (cellular pActivity 8.07)
PD053815: CNR2 (cellular pActivity 8.13); CNR1 (cellular pActivity 9.35)
RCS-4 2-methoxy isomer: CNR2 (cellular pActivity 8.16); CNR1 (cellular pActivity 7.27)
Dexanabinol: CNR2 (cellular pActivity 8.21); CNR1 (biochemical pActivity 9.22; cellular pActivity 7.72)
MMB2201: CNR2 (cellular pActivity 8.34); CNR1 (cellular pActivity 8.62)
PD089742: CNR2 (cellular pActivity 8.38); CNR1 (cellular pActivity 7.92)
PD091170: CNR2 (cellular pActivity 8.46); CNR1 (cellular pActivity 7.55)
CB1/2 agonist 3: CNR2 (cellular pActivity 8.68); CNR1 (cellular pActivity 7.87)
ADB-BUTINACA: CNR2 (cellular pActivity 8.75); CNR1 (cellular pActivity 9.17)
PD091166: CNR2 (cellular pActivity 8.8); CNR1 (cellular pActivity 8.28)
JWH 387: CNR2 (cellular pActivity 8.96); CNR1 (cellular pActivity 8.92)
PD019707: CNR2 (cellular pActivity 9.0)
PD168854: CNR2 (covalent; biochemical pActivity 7.89; cellular pActivity 7.88); CNR1 (covalent; biochemical pActivity 7.23; cellular pActivity 7.92)
PD168856: CNR2 (covalent; biochemical pActivity 8.0; cellular pActivity 7.99); CNR1 (covalent; biochemical pActivity 8.52; cellular pActivity 9.1)
NABILONE: CNR2 (partial agonist); CNR1 (partial agonist)
PD217017: COMT (biochemical pActivity 4.8)
PD218000: COMT (biochemical pActivity 4.8)
ICX5608922: COMT (biochemical pActivity 5.18)
PD178891: COMT (biochemical pActivity 6.2)
ICX5608923: COMT (biochemical pActivity 6.52)
PMID27841045-Compound-157: COMT (biochemical pActivity 6.66); XDH (biochemical pActivity 5.52)
PD218801: COMT (biochemical pActivity 6.8)
AG1290: COMT (biochemical pActivity 7.13)
